GO term: positive regulation of neurotrophin TRK receptor signaling pathway
Species: Homo sapiens
Database: Gene Ontology annotations
Description: Any process that activates or increases the frequency, rate or extent of the neurotrophin TRK receptor signaling pathway.
Identifier: GO:0051388
Synonyms: positive regulation of nerve growth factor receptor signalling pathway; positive regulation of NGF receptor signaling pathway; positive regulation of NGF receptor signalling pathway; up regulation of nerve growth factor receptor signaling pathway; up-regulation of nerve growth factor receptor signaling pathway; upregulation of nerve growth factor receptor signaling pathway
Parent terms: is a positive regulation of signal transduction; is a regulation of neurotrophin TRK receptor signaling pathway
Regulates: positively regulates neurotrophin TRK receptor signaling pathway
Aspect: biological process
Evidence codes: IEA electronic annotation; ISS sequence or structural similarity

Genes annotated directly (4):
- TMEM108 (transmembrane protein 108): involved in, ISS; IEA
- CYFIP2 (cytoplasmic FMR1 interacting protein 2): involved in, IEA
- CYFIP1 (cytoplasmic FMR1 interacting protein 1): involved in, IEA
- WASF1 (WASP family member 1): involved in, IEA
